# lateral attachment of mitotic spindle microtubules to kinetochore

Organism: Sus scrofa
Source: Gene Ontology annotations
Aspect: biological process
Evidence codes: IEA electronic annotation

The cellular process in which sister chromatids become laterally attached to spindle microtubules as part of mitotic metaphase plate congression. Attachment precedes migration along microtubules towards the spindle equator (metaphase plate).

Genes annotated directly (1):
- CENPE (centromere protein E): involved in, IEA

Identifier: GO:0099607
Parent terms: is a attachment of mitotic spindle microtubules to kinetochore
